Organism: Homo sapiens
Source: ChEA3 tissue library, fibroblast
Content: genes co-expressed with the factor in samples of this tissue

Co-expressed genes (300):
ZFR2, TSPAN10, SHF, NCKAP1L, MARCKSL1P2, H4C1, TTI2, ARGFXP1, ZNF781, ANKRD30B, EFCAB12, H2BC3, ODAD1, OR51E2, CCL16, CD6, TMEM120B, NPHP1, ZNF3, AC098614.2, U91328.2, E2F3P2, GPR137C, ST8SIA1, PCDHGB8P,
H4C13, SLC28A2, ISCA1, ACSF2, TUBD1, ATP5PD, OSBPL10, ZGLP1, LGR6, SLC24A4, YEATS2, RTCA, ATG16L2, H2AC12, LAIR1, SULT1C2, H2AC7, DDX25, XYLT2, S1PR3, DACT3, C20orf144, ARGFX, ZNF835, SIAE,
DNAL1, GPR4, PTCH2, DDX19A, HS3ST2, SLC1A6, LNX2, H4C16, SPIB, H4C9, CCDC24, DPP9, RAB37, AZU1, NUGGC, AMT, PGPEP1, BLTP3A, H4C2, NPAP1P3, KIAA0586, WDR31, ZNF556, CTD-2369P2.10, ZNF500,
DAND5, ADGRF1, MATCAP2, MRPS17P1, KLHL2, KCNMB4, BRIX1, LASP1NB, H2AC15, ADGRD2, INMT, NOX5, TEDDM1, DAGLB, ANKRD62, GSTO2, H4C11, SLC16A10, AC111200.2, H4C8, PLCD4, ZNF90P3, ZSCAN5A, EPHA3, ZNF623,
AKIP1, MICA, TMEM107, ICA1L, H3C13, H2BC11, VPS50, CHAF1B, H4C5, FKRP, PRMT7, HEMK1, H2AC4, ZNF277, OPRK1, C5AR2, LILRA5, SEC22A, CDC5L, ELAPOR1, MAP3K11, H4C15, H2BC20P, KY, VENTX,
TOR3A, H2AC2P, VTI1A, FOXR2, AC004386.4, NDUFB1, TLCD2, SGSM2, TMEM130, ZNF638, H2BC17, ZNF382, PEX26, GNPTAB, H2BC2P, SCLY, MIR9-1HG, H3P4, MAPK12, H4C6, HNF1B, ACOXL, SPAG7, PPIAL4G, RP1-62D2.4,
PTCH1, ADRB1, ZNF383, CPT2, H2AC21, NDRG3, ALDH8A1, HMOX2, INTS10, DBP, RP11-570L14.1, H2BC15, SLC5A5, SLC11A1, ADPRHL1, GRAMD4P5, NDUFS7, PPIE, MIGA1, TCF7L1, KIR2DL2, ELOA3BP, RIMBP3, GCM1, SAMD13,
GREB1, EHMT1, ATP7A, AC011515.2, GTF3C5, PLA2G4D, SLC15A1, H2BC10, MOBP, D2HGDH, NGRN, SERAC1, FBXO48, TBR1, ANGPT2, H4C4, RP11-483E23.2, ADAMTS18, H3C12, MPZL3, DEF8, ZSCAN31, RP11-473P24.2, NOVA1, CELF4,
TAF1D, KIF6, H2BC7, MSX1, AC002314.4, SATB2, H2AC8, GLRX5, TXK, NEK4, RP11-333E13.4, AL354828.1, CABYRP1, RAB29, DNAI4, ODAPH, ANKRD13D, ZNF8, RP11-229P13.2, FAM110D, POMZP3, CDY3P, HINT3, ANKZF1, NKAP,
ETV3, MS4A2, RP11-566K19.12, KIN, DUX4L45, RIMBP3B, NFATC3, BRAT1, RND1, FOXB1, ZBTB25, PSPN, H4C14, ALG14, CRELD2, ZNF688, AC008686.1, CDK19, MAPKBP1, TRMT9B, SPATA32, RP11-358N4.3, RP11-231P20.6, ZNF284, RIPPLY3,
ABC7-42418200C9.1, OAZ3, YWHAEP7, FAM197Y4, RP11-628J14.1, TCF23, FUT2, SLC25A48, IGSF6, HES7, IL1RAPL1, KB-1980E6.2, BAGE2, OR4F28P, NMNAT1, CCDC170, OR2T2, CTD-3020H12.3, GSTT1, RBMY2EP, PSD4, TDRD12, AP1M1, RP11-497H16.5, RP11-350G24.2,
CCNDBP1, TMEM41A, GPR35, CTD-2267D19.7, RP11-354K4.1, ZSWIM1, TCEANC, OR51F2, NIFKP4, BORCS8, H2BC4, DPF2, TMPRSS11B, MROH8, ATP8A2, TSPY6P, H3C3, DCAKD, CCR3, NPFFR1, TRIM64EP, CNR2, CD3G, RP11-1217F2.9, PXYLP1

Transcription factor: GTF2IRD2 (GTF2I repeat domain containing 2)
